PMC9378837-Table 3.xlsx-ESR1 Upstream Regulators-2000-2021 QIAGEN All Rights Reserved ESR1
Homo sapiens, Enrichr library Rummagene transcription factors

Study: PMC9378837
Set type: gene sets mined from supplementary tables of open-access papers
Resource: https://rummagene.com/

Genes (237):
QRFP, ONECUT1, TIMP3, CAPN1, POR, RNF187, ESR1, HOXA7, USP4, DNAJC5, AIP, INHBA, SGCB, RPS4X, MED16, QKI, RXRG, IL22RA1, WDR5, EMP2, LIPG, RARA, SGCG, FZD8, GPI,
RARG, PPID, BRD2, KLF11, PRRX1, PDK1, FABP5P3, MAPK1, NR1D2, LRRC32, DIO1, MAFB, RC3H1, FASN, LOXL2, FABP5, ESR2, NFATC2, CLASP2, UCP1, PTBP3, SFTPA1, PLN, NTRK2, KRAS,
SLC30A7, RAB3B, FKBP5, NCOA6, ETF1, BDNF, FOXC2, ADIPOQ, PRKCA, RAB7A, PYY, RXFP2, GPAT3, ID4, MKNK1, KDM4B, TP53, PROKR1, ARHGAP5, PRKAG3, CGA, SDCBP, ZEB1, RUNX3, SOX5,
FOXA1, PTGS2, KDM5B, NSD3, DRP2, DNAJB6, PRL, GLUD2, NRG1, PTPN23, TGFB1, MYLIP, CNGA2, SLC30A3, RGS2, PKD1, YWHAG, CACNA1C, DIO3, OTUB1, HOXA9, DMP1, PGK1, ESRRG, MMP3,
ANTXR2, RETN, HGF, CLCA1, VEGFA, CUL7, PARP2, TNF, MEDAG, NR1H2, CHD5, RLIM, CD5, SRD5A2, FMR1, SSPN, IGF2, LRP2, FOLR1, ANKRD17, F2RL1, HNRNPAB, HSF4, FAT1, FGF2,
DAG1, APAF1, EPAS1, APPL1, AGT, CRK, ZNF148, NCOR2, LAX1, NPC1, CTNND1, CAT, NPY, ERG, NFYB, WWC1, SRGN, UCP2, LCN2, SOCS6, CLCA2, DAB2IP, APBA1, HIF1A, OVOL1,
LRRC8C, FOXM1, EFEMP1, IL23R, IL1B, NFATC1, TIAM2, NR4A1, PPM1B, HOXA4, ZFP36L2, UBA1, DLG4, BMP6, POSTN, BICC1, KLF15, SELENOS, TREM2, INSIG1, TAF1C, SAT1, TREM1, MYOCD, STEAP3,
SFTPA2, PTPRE, ITGB1, LPL, NEUROG1, INHA, CREBBP, GLIPR2, IL17A, CDK5, SERPINH1, RASSF1, SPRED2, MUC4, EP300, ZDHHC2, PAX4, MRAS, FOS, SAMSN1, EGF, STAT1, NR5A1, IL5, SNCA,
VAV3, NAA10, NFIB, MTUS1, EEF2K, ESRRA, TAF4, PGR, MRPS18B, RRAD, IL4, GLI1, GLUD1, HOXA1, REST, ARNT, CLDN1, AGRN, SOX9, AKT2, LAMC1, PLA2G10, PPARG, IFNG, CCN5,
REL, LEP, TIGIT, PYY3, OSM, SLCO1C1, GFAP, RAB11FIP1, HIC1, DDIT3, SOCS2, CAV2
